Relations of Homo sapiens ATG5 in curated interaction databases, through Pathway Commons

ATG5 interacts with ACAT2 (IntAct) [PMID 17353931]; ALDOA (BioGRID) [PMID 33024031]; ATG10 (IntAct/BioGRID/HPRD) [PMID 12482611, 32296183]; ATG101 (IntAct/BioGRID) [PMID 23392225]; ATG12 (IntAct/DIP/BioGRID/HPRD) [PMID 12482611, 12665549, 17353931, 17709747, 20562859, 22342342 and 7 more]; ATG13 (IntAct/BioGRID) [PMID 23392225]; ATG16L1 (IntAct/DIP/BioGRID/HPRD) [PMID 12665549, 18448665, 20562859, 20639872, 22082872, 22342342 and 22 more]; ATG16L2 (IntAct/BioGRID) [PMID 20562859, 22082872, 31636955, 33961781]; ATG2B (BioGRID) [PMID 33024031]; ATG3 (IntAct/BioGRID) [PMID 20562859, 24186333, 28514442, 33024031, 33961781, 35271311]; ATP23 (IntAct/BioGRID) [PMID 32296183]; ATP5F1D (IntAct) [PMID 17353931]; ATP5MF (IntAct) [PMID 17353931]; ATP6V1E1 (IntAct) [PMID 17353931]; BCL10 (BioGRID) [PMID 22658522]; BCL2L1 (BioGRID) [PMID 16998475]; BECN1 (IntAct) [PMID 20562859]; BIRC5 (BioGRID) [PMID 23945651, 31612776]; BSN (BioGRID) [PMID 28231469]; CALCOCO2 (BioGRID) [PMID 27879200]; CAPN1 (BioGRID) [PMID 16998475]; CAPN2 (BioGRID) [PMID 16998475]; CAPZA1 (IntAct) [PMID 17353931]; CAV1 (BioGRID) [PMID 24727585]; CCDC12 (IntAct/BioGRID) [PMID 20562859, 32296183, 33961781].
ATG5 interacts with CCHCR1 (IntAct/BioGRID) [PMID 25416956, 29892012, 31515488, 32296183]; CCT2 (BioGRID) [PMID 33961781]; CCT7 (BioGRID) [PMID 33961781]; CDKN2A (IntAct) [PMID 17353931]; CENPQ (BioGRID) [PMID 33961781]; CMPK1 (IntAct) [PMID 17353931]; CNN3 (IntAct) [PMID 20562859]; CSRP1 (BioGRID) [PMID 33024031]; CYLD (BioGRID) [PMID 32453962]; DAPK2 (BioGRID) [PMID 28978663]; DHX15 (BioGRID) [PMID 33024031]; DHX9 (BioGRID) [PMID 33024031]; ECHS1 (IntAct) [PMID 17353931]; EDARADD (IntAct) [PMID 20562859]; EEF1AKMT3 (BioGRID) [PMID 33961781]; EEF1B2 (IntAct) [PMID 17353931]; ELAVL1 (BioGRID) [PMID 19322201]; ESR2 (BioGRID) [PMID 36223738]; ETFA (BioGRID) [PMID 33024031]; EXOC4 (IntAct/BioGRID) [PMID 21241894]; FABP5 (IntAct) [PMID 17353931]; FADD (BioGRID) [PMID 15778222]; FAS (BioGRID) [PMID 18787411, 19483105]; FBXW7 (BioGRID) [PMID 34755101]; FGFR1 (IntAct) [PMID 17353931].
ATG5 interacts with FGFR3 (BioGRID) [PMID 26491898]; FLG (BioGRID) [PMID 33024031]; FMR1 (IntAct/BioGRID) [PMID 32296183]; GABARAP (IntAct) [PMID 20562859]; GABARAPL1 (IntAct) [PMID 20562859]; GABARAPL2 (IntAct) [PMID 20562859]; GBP1 (BioGRID) [PMID 33024031]; GDI2 (IntAct) [PMID 17353931]; GJA1 (BioGRID) [PMID 24705551]; GJB1 (BioGRID) [PMID 24705551]; GJB2 (BioGRID) [PMID 24705551]; GOT2 (IntAct) [PMID 17353931]; GRIPAP1 (IntAct/BioGRID) [PMID 32296183]; GSTM3 (IntAct) [PMID 17353931]; GXYLT1 (IntAct) [PMID 17353931]; H4C1 (BioGRID) [PMID 33024031]; H4C11 (BioGRID) [PMID 33024031]; H4C12 (BioGRID) [PMID 33024031]; H4C13 (BioGRID) [PMID 33024031]; H4C14 (BioGRID) [PMID 33024031]; H4C15 (BioGRID) [PMID 33024031]; H4C16 (BioGRID) [PMID 33024031]; H4C2 (BioGRID) [PMID 33024031]; H4C3 (BioGRID) [PMID 33024031]; H4C4 (BioGRID) [PMID 33024031].
ATG5 interacts with H4C5 (BioGRID) [PMID 33024031]; H4C6 (BioGRID) [PMID 33024031]; H4C8 (BioGRID) [PMID 33024031]; H4C9 (BioGRID) [PMID 33024031]; HLA-A (BioGRID) [PMID 33024031]; HOOK2 (IntAct/BioGRID) [PMID 32296183]; HPRT1 (IntAct) [PMID 17353931]; HSD17B10 (BioGRID) [PMID 33024031]; HSPE1 (IntAct) [PMID 17353931]; HTT (IntAct/BioGRID) [PMID 20417604]; IFIH1 (IntAct/DIP) [PMID 17709747]; IFIT5 (BioGRID) [PMID 33024031]; IGHA1 (IntAct) [PMID 20562859]; IGKV1-5 (IntAct) [PMID 20562859]; IKBIP (IntAct/BioGRID) [PMID 28514442]; IMPDH2 (BioGRID) [PMID 17353931]; INCA1 (IntAct/BioGRID) [PMID 32296183]; IRGM (BioGRID) [PMID 22174682]; ISG15 (BioGRID) [PMID 33024031]; KAZN (BioGRID) [PMID 33961781]; KCTD12 (IntAct) [PMID 17353931]; KEAP1 (IntAct/BioGRID) [PMID 25416956, 31515488, 32296183]; KIAA1328 (IntAct/BioGRID) [PMID 32296183]; KRT27 (BioGRID) [PMID 33961781]; KRT37 (BioGRID) [PMID 33961781].
ATG5 interacts with KRT38 (BioGRID) [PMID 33961781]; KXD1 (BioGRID) [PMID 33961781]; LDHA (BioGRID) [PMID 33024031]; LMNA (BioGRID) [PMID 33024031]; LRRC59 (IntAct) [PMID 17353931]; LUZP1 (BioGRID) [PMID 33024031]; MAD1L1 (IntAct/BioGRID) [PMID 32296183]; MAP1LC3B (IntAct/BioGRID) [PMID 20562859, 31006538]; MAP1LC3C (IntAct/BioGRID) [PMID 20562859]; MAVS (IntAct/DIP/BioGRID) [PMID 17709747, 22749352]; MDC1 (BioGRID) [PMID 33961781]; MDH1 (IntAct) [PMID 20562859]; MEOX2 (IntAct/BioGRID) [PMID 25416956]; MIF (IntAct) [PMID 17353931]; MTHFD1L (BioGRID) [PMID 33024031]; MYC (BioGRID) [PMID 29467282, 34755101]; MYD88 (BioGRID) [PMID 23831471]; NAP1L1 (IntAct) [PMID 17353931]; NEDD8 (IntAct) [PMID 17353931]; NF2 (BioGRID) [PMID 33961781]; NLRP6 (BioGRID) [PMID 36223738]; NUDC (IntAct) [PMID 17353931]; OGT (BioGRID) [PMID 32994395]; OPTN (BioGRID) [PMID 27879200, 29133525]; OTUB1 (IntAct) [PMID 17353931].
ATG5 interacts with P4HB (IntAct) [PMID 17353931]; PA2G4 (IntAct) [PMID 17353931]; PAK1 (IntAct) [PMID 17353931]; PALM2AKAP2 (BioGRID) [PMID 33024031]; PCDH18 (IntAct) [PMID 20562859]; PCMT1 (IntAct) [PMID 17353931]; PDPK1 (BioGRID) [PMID 32876514]; PFN1 (BioGRID) [PMID 33024031]; PGK1 (BioGRID) [PMID 33024031]; PGRMC1 (IntAct) [PMID 17353931]; PINK1 (BioGRID) [PMID 36357363]; PLOD2 (IntAct) [PMID 20562859]; PPP1R13L (BioGRID) [PMID 24777476]; PRKN (BioGRID) [PMID 36357363]; PSMA1 (IntAct) [PMID 17353931]; PSMA2 (IntAct) [PMID 17353931]; PSMA3 (IntAct) [PMID 17353931]; PSMA7 (IntAct/BioGRID) [PMID 17353931, 36357363]; PSMB11 (IntAct/BioGRID) [PMID 32296183]; PSMB5 (BioGRID) [PMID 36357363]; PSMC1 (IntAct) [PMID 17353931]; PSMD10 (BioGRID) [PMID 25905985]; PSME3 (IntAct) [PMID 17353931]; PUM2 (IntAct) [PMID 20562859]; RAB33A (BioGRID) [PMID 22740627, 33961781].
ATG5 interacts with RAB33B (BioGRID) [PMID 26975471, 33961781]; RAB7A (IntAct) [PMID 17353931]; RACK1 (BioGRID) [PMID 27325703]; RALB (IntAct) [PMID 21241894]; RB1CC1 (IntAct/DIP/BioGRID) [PMID 23262492, 23392225, 34226595]; RBBP4 (IntAct) [PMID 17353931]; RCC2 (IntAct) [PMID 17353931]; REXO2 (IntAct) [PMID 17353931]; RHPN2 (IntAct) [PMID 17353931]; RIGI (IntAct/DIP) [PMID 17709747]; RIPK1 (BioGRID) [PMID 23744296]; RNF213 (BioGRID) [PMID 33024031]; RPL23A (BioGRID) [PMID 33024031]; RPL3 (IntAct) [PMID 17353931]; RPL6 (BioGRID) [PMID 33024031]; RPS16 (IntAct) [PMID 17353931]; RPS4X (BioGRID) [PMID 33024031]; RRM1 (IntAct) [PMID 17353931]; S100A9 (BioGRID) [PMID 33024031]; SAMHD1 (BioGRID) [PMID 33024031]; SH3GLB1 (IntAct) [PMID 20562859]; SIRT1 (IntAct/DIP/BioGRID) [PMID 18296641]; SKP2 (BioGRID) [PMID 34755101]; SNCA (IntAct) [PMID 20417604]; SNX3 (IntAct) [PMID 17353931].
ATG5 interacts with SQSTM1 (BioGRID) [PMID 27879200, 33024031]; SRP14 (IntAct) [PMID 17353931]; SRRM2 (BioGRID) [PMID 33024031]; STAT1 (BioGRID) [PMID 33024031]; STAT3 (BioGRID) [PMID 33024031]; STOML2 (IntAct) [PMID 17353931]; SYCE1 (BioGRID) [PMID 33961781]; TAB2 (BioGRID) [PMID 21976705]; TAB3 (BioGRID) [PMID 21976705]; TAF1 (BIND) [PMID 12808131]; TAGLN2 (IntAct) [PMID 17353931]; TAP1 (BioGRID) [PMID 33024031]; TECPR1 (IntAct/BioGRID) [PMID 20562859, 22342342, 25484072, 31636955, 32296183, 33961781]; TEKT4 (IntAct/BioGRID) [PMID 25416956, 31515488, 32296183]; TERF2 (IntAct) [PMID 20562859]; TIAM1 (IntAct) [PMID 35914814]; TJP1 (BioGRID) [PMID 33024031]; TKT (IntAct/BioGRID) [PMID 20562859]; TP53BP2 (BioGRID) [PMID 22847423]; TSN (IntAct) [PMID 17353931]; TTC28 (BioGRID) [PMID 33024031]; UCHL1 (IntAct) [PMID 17353931, 32814053]; ULK1 (IntAct/BioGRID) [PMID 23392225]; UTRN (BioGRID) [PMID 33024031]; VCP (IntAct/BioGRID) [PMID 25416956, 31515488].
ATG5 interacts with VPS13C (BioGRID) [PMID 33024031]; WARS1 (BioGRID) [PMID 33024031]; WDFY3 (IntAct/BioGRID) [PMID 20417604]; WIPI2 (IntAct/BioGRID) [PMID 24954904, 26186194, 28514442, 30340022, 33961781]; XPO1 (BioGRID) [PMID 26673895]; ZC3HAV1 (BioGRID) [PMID 33024031].
ATG5 is in a complex with ATG12 (IntAct) [PMID 12665549, 14681455, 24553140, 25787994]; ATG16L1 (IntAct) [PMID 12665549, 14681455, 24553140]; ATG16L2 (IntAct) [PMID 12665549, 14681455, 24553140]; TECPR1 (IntAct) [PMID 14681455, 25787994].